# kynureninase activity

Organism: Sus scrofa
Source: Gene Ontology annotations
Aspect: molecular function
Evidence codes: IEA electronic annotation

Catalysis of the reaction: L-kynurenine + H2O = anthranilate + L-alanine + H+. Also acts on 3'-hydroxykynurenine and some other (3-arylcarbonyl)- alanines.

Genes annotated directly (1):
- KYNU (kynureninase): enables, IEA

Identifier: GO:0030429
Parent terms: is a hydrolase activity, acting on carbon-carbon bonds, in ketonic substances
